retinol isomerase activity
Macaca mulatta, Gene Ontology annotations

Catalysis of the reaction: all-trans-retinol = 11-cis-retinol.

Identifier: GO:0050251
Synonyms: all-trans-retinol 11-cis-trans-isomerase activity; all-trans-retinol isomerase activity
Parent terms: is a cis-trans isomerase activity
Aspect: molecular function
Evidence codes: IBA biological aspect of ancestor; IEA electronic annotation

Genes annotated directly (2):
- DEGS1 (delta 4-desaturase, sphingolipid 1): enables, IEA
- RPE65 (retinoid isomerohydrolase RPE65): enables, IBA
